Organism: Homo sapiens
Source: miEAA, miRBase Pubmed precursor

microRNAs (43):
- hsa-let-7a-1
- hsa-let-7a-2
- hsa-let-7a-3
- hsa-mir-103a-1
- hsa-mir-103a-2
- hsa-mir-124-1
- hsa-mir-124-2
- hsa-mir-124-3
- hsa-mir-130a
- hsa-mir-134
- hsa-mir-135a-1
- hsa-mir-135a-2
- hsa-mir-136
- hsa-mir-154
- hsa-mir-16-1
- hsa-mir-16-2
- hsa-mir-17
- hsa-mir-19b-1
- hsa-mir-19b-2
- hsa-mir-200c
- hsa-mir-21
- hsa-mir-222
- hsa-mir-26a-1
- hsa-mir-26a-2
- hsa-mir-296
- hsa-mir-29a
- hsa-mir-29b-1
- hsa-mir-29b-2
- hsa-mir-301a
- hsa-mir-302a
- hsa-mir-302b
- hsa-mir-302c
- hsa-mir-302d
- hsa-mir-367
- hsa-mir-369
- hsa-mir-370
- hsa-mir-371a
- hsa-mir-372
- hsa-mir-373
- hsa-mir-374a
- hsa-mir-376c
- hsa-mir-92a-1
- hsa-mir-92a-2

microRNA set: 15183728
